microRNA set: GO0060137 maternal process involved in parturition
Species: Homo sapiens
Database: miEAA, miRWalk GO mature

microRNAs (10):
- hsa-miR-1-3p
- hsa-miR-124-3p
- hsa-miR-155-5p
- hsa-miR-199a-5p
- hsa-miR-200c-3p
- hsa-miR-203a-3p
- hsa-miR-224-5p
- hsa-miR-24-3p
- hsa-miR-26b-5p
- hsa-miR-27b-3p
